ZNF341 (zinc finger protein 341)
Homo sapiens, ChEA3 tissue library, other lower GI

Content: genes co-expressed with the factor in samples of this tissue

Co-expressed genes (300):
NOL12, SLC50A1, AC241377.1, GPS2, SRA1, ARMC5, DNAJB12, AC093642.5, SIL1, ORAI3, ADPRHL1, ASB6, AAMDC, EMG1, CHMP4A, PPIE, CWC15, ARMH4, C10orf143, AC145212.1, RAMP2, ALKBH6, COX16, MRPL36, GPAA1,
RRP1, SMIM26, SMUG1, PRRT3, GABARAP, BCL7C, E4F1, RBMY2AP, AARSD1, SERHL2, MED27, OGFOD2, NBDY, ZNF446, NAA60, ACYP2, CCNQ, PMS2P4, MT1X, TZMP1, TRIOBP, RP11-245G13.1, LRWD1, L3MBTL2, TMEM256,
PHB1, OR8A2P, RP11-775A1.2, LIAT1, EOLA1, CBR3, RHBDD3, MRPL54, ALG12, COX7B, NDUFS7, DBP, RITA1, NUDT14, PSMB3, NDUFV2, ZFPL1, TMEM258, METTL26, FAAP20, EIF4E2, NMRAL1, GPANK1, SPNS1, YPEL3,
EIF2B4, WDR13, SRP14, CTDNEP1, STUB1, OR13Z2P, NQO2, TRAV28, ITGAE, NSFL1C, RPL23AP2, SLIRP, RRP7A, MRM3, DNAJC4, ZNF593, FKBP2, LIN37, PDRG1, ARL6IP4, COX5B, PTDSS2, OPLAH, MT1A, TMEM219,
OR7H2P, ZNRF1, TEN1, DPM3, ZNHIT1, THAP7, PHKG2, COX8A, FAM50A, ZBTB45, BCDIN3D, TXNRD2, EIF6, RPS15, NME3, AURKAIP1, NUDT22, REX1BD, ATP6V1F, NKAP, MYL6B, FMC1, MPDU1, MTX1, MZT2A,
ASMTL, RRN3P3, TMEM265, RPS19BP1, NDUFA13, TMA7, NDUFAF3, B9D2, H2AJ, SNF8, MVB12A, TRMT1, C19orf53, RABAC1, TMEM208, DGUOK, ATP6V1G1, BLOC1S1, SP110, SUGP1, PET100, HAUS5, FDPS, MDP1, SH3BGRL3,
RPP38, RP11-108M9.5, RP11-132E11.3, RP11-72J9.1, RRP7BP, TMEM191C, BANP, SHF, PIGBOS1, WDR24, RP11-195F19.5, LSP1P3, RBMY2CP, RBMY2DP, PGLS, SERF2, PRPF31, MRPL41, UBL5, ELOB, MYG1, FAM110A, CISD3, GCAT, SSR4,
CTD-2369P2.12, TUBA1C, NDUFA2, RAB3A, VMA12, MED8, PPP1R35, UQCR10, ALKBH7, MIF, AC005034.2, AC005176.1, AC009963.4, OR5B19P, OR5D3, RP11-467L19.6, TPM3P3, UBTFL2, DESI1, EIF4EBP3, DHRS4, DHRS12, HSF1, MAP1S, NDUFC2-KCTD14,
YIPF2, TMSB4XP4, EOLA2, CBY1, ADRM1, CCDC12, UQCRQ, ZNF408, C8orf33, OR1P1, RPP21, SAP30BP, MRPS21, MRPL2, SCIMP, RWDD1, ABCB8, MRPL55, FLYWCH2, NDUFA3, AC003958.1, COX6B1P7, CTB-60E11.12, KRT126P, KRT41P,
OR4N4, RP11-585F1.8, RPL38P1, RSL24D1P9, AC016991.1, OR6U2P, ADIRF, CHID1, AC007967.2, C15orf61, OR5B10P, RBM42, MED11, ZFAND2A, PAM16, GNG5, ZNF736P1Y, FDPSP6, FGF7P1, FAM174C, MRPS12, CTD-2583A14.9, AK1, EMC4, IGKV3D-25,
PA2G4, ISOC2, MICOS13, RP11-548K12.9, IDH3G, SURF6, MRPL46, PEX39, DXO, TTLL1, MTCO3P22, SYNJ2BP-COX16, FAU, ZNF736P11Y, COX7C, MMACHC, RP11-702C7.1, RPS21, DEFA10P, KRTCAP2, NDUFS5, MRPL27, ADAM29, IGHEP1, FADD,
FAM166AP3, MED19, RNASEH2C, NR1H2, OR51F4P, MRPL40, ATP5MF, POLR2L, LRSAM1, CACFD1, HDDC3, NDUFA7, CCDC181, MRPL20, EEF1D, MRPL48, DUS2, COPS9, COX6B1, BLVRB, RBFA, MAPK8IP1, SCAND1, LSM1, THAP3
